Compounds and their targets, Probes & Drugs
Organism: Homo sapiens
Each line gives the genes, then the name.

UREC (covalent; biochemical pActivity 5.9) -> PD169382
UREC (covalent; biochemical pActivity 6.18) -> PD169210
UREC (covalent; biochemical pActivity 6.28) -> PD169371
UREC (covalent; biochemical pActivity 6.69) -> PD169380
US28 (cellular pActivity 5.34); CCR3 (cellular pActivity 5.05); CCR1 (biochemical pActivity 7.32; cellular pActivity 6.2) -> BERLEX COMPOUND
USP (biochemical pActivity 4.29); ECR (biochemical pActivity 5.59) -> ECDYSONE
USP (biochemical pActivity 6.6); ECR (biochemical pActivity 8.89) -> PONASTERONE A
USP (biochemical pActivity 6.89) -> MURISTERONE A
USP1 (biochemical pActivity 8.39) -> I-138
USP1 (inhibitor; biochemical pActivity 7.12; cellular pActivity 7.12); WDR48 (biochemical pActivity 7.12; cellular pActivity 6.38); USP7 (biochemical pActivity 7.12) -> ML323
USP1 (inhibitor; biochemical pActivity 7.26) -> TNG348
USP1 (inhibitor; biochemical pActivity 7.67); WDR48 (biochemical pActivity 7.67) -> KSQ-4279
USP10 (biochemical pActivity 5.08) -> Wu-5
USP10 (biochemical pActivity 5.21) -> USP10-IN-3
USP13 (biochemical pActivity 6.16); USP10 (biochemical pActivity 6.22); PIK3C3 (biochemical pActivity 6.13) -> spautin-1
USP14 (biochemical pActivity 6.08); USP5 (biochemical pActivity 4.67); USP7 (cellular pActivity 6.08) -> IU1-248
USP14 (biochemical pActivity 6.22); USP7 (cellular pActivity 6.22) -> IU1-47
USP14 (inhibitor; biochemical pActivity 5.28) -> VLX1570
USP2 (biochemical pActivity 4.41) -> NSC-632839
USP2 (biochemical pActivity 4.49); UCHL5 (biochemical pActivity 4.87); USP18 (cellular pActivity 4.48) -> NSC144303
USP2 (biochemical pActivity 4.55) -> P11
USP2 (biochemical pActivity 4.55); SIRT6 (cellular pActivity 5.15) -> fluvastatin
USP2 (biochemical pActivity 4.6) -> WAY-329719
USP2 (biochemical pActivity 4.6); SMN1 (biochemical pActivity 6.35); ALDH1A1 (biochemical pActivity 5.75) -> PD227544
USP2 (biochemical pActivity 4.78); MTOR (cellular pActivity 7.18) -> AC-93253 iodide
USP2 (biochemical pActivity 4.8); LMNA (biochemical pActivity 4.45); TP53 (biochemical pActivity 4.75) -> PD227094
USP2 (biochemical pActivity 4.95) -> PD226041
USP2 (biochemical pActivity 4.95) -> PD229848
USP2 (biochemical pActivity 5.0) -> MUUROLLADIE-3-ONE
USP2 (biochemical pActivity 5.0); ALOX15 (biochemical pActivity 4.9); ALDH1A1 (biochemical pActivity 4.45) -> CHAULMOOGRIC ACID, ETHYL ESTER
USP2 (biochemical pActivity 5.0); L3MBTL1 (biochemical pActivity 6.7); AMPC (biochemical pActivity 4.9) -> TRYPAN BLUE
USP2 (biochemical pActivity 5.0); MAPT (biochemical pActivity 5.75); TP53 (biochemical pActivity 6.7) -> PD233192
USP2 (biochemical pActivity 5.0); RORC (biochemical pActivity 4.7); CYP3A4 (biochemical pActivity 4.4) -> ETHYL HEMATOMMATE
USP2 (biochemical pActivity 5.01) -> LCAHA
USP2 (biochemical pActivity 5.05) -> PD227011
USP2 (biochemical pActivity 5.3) -> PD230812
USP2 (biochemical pActivity 5.3); KMT2A (biochemical pActivity 4.5); MEN1 (biochemical pActivity 4.5) -> WAY-311580
USP2 (biochemical pActivity 5.3); NS1 (biochemical pActivity 4.95) -> WAY-307420
USP2 (biochemical pActivity 5.35); KMT2A (biochemical pActivity 4.47); MEN1 (biochemical pActivity 4.47) -> NSC60303
USP2 (biochemical pActivity 5.48) -> STD1T
